# Nelfb (negative elongation factor complex member B) (part 2 of 3)

Organism: Mus musculus
Source: TFLink, small- and large-scale evidence

Targets, continued:
Gprasp1, Gprasp3, Gprc5a, Gprc5b, Gps2, Gpsm2, Gpt2, Gpx1, Gpx4, Gpx8, Gramd4, Grb10, Grb2, Grcc10, Grhpr, Grik5, Grina, Gripap1, Grk4, Grk6, Grn, Grpel1, Grpel2, Grwd1, Gsap,
Gse1, Gsk3b, Gsn, Gspt1, Gss, Gsta4, Gstcd, Gstm1, Gstm5, Gsto1, Gstp1, Gstt3, Gstz1, Gtf2a1, Gtf2a2, Gtf2b, Gtf2e1, Gtf2e2, Gtf2f1, Gtf2f2, Gtf2h2, Gtf2h3, Gtf2h4, Gtf2h5, Gtf2i,
Gtf3a, Gtf3c1, Gtf3c2, Gtf3c3, Gtf3c4, Gtf3c5, Gtf3c6, Gtpbp1, Gtpbp10, Gtpbp3, Gtpbp4, Gtpbp6, Gtpbp8, Gtse1, Gucd1, Gucy1a2, Guf1, Guk1, Gulp1, Gusb, Gxylt1, Gxylt2, Gys1, Gzf1, H13,
H1f1, H1f2, H1f3, H1f4, H1f5, H2-D1, H2-K1, H2-Q4, H2-T22, H2ac10, H2ac11, H2ac13, H2ac15, H2ac18, H2ac20, H2ac22, H2ac23, H2ac25, H2ac4, H2ac6, H2ac7, H2ac8, H2ax, H2az1, H2az2,
H2bc18, H2bc21, H2bc3, H2bc4, H2bc7, H3-3a, H3c1, H3c2, H4c1, Habp4, Hacd2, Hacd3, Hace1, Hacl2, Hadh, Hadha, Hadhb, Hagh, Haghl, Hal, Hapln4, Harbi1, Hars2, Has2, Haspin,
Hat1, Haus1, Haus2, Haus3, Haus5, Haus6, Haus8, Hax1, Hbegf, Hcfc1r1, Hcfc2, Hdac1, Hdac10, Hdac4, Hdac5, Hdac6, Hdac7, Hddc2, Hddc3, Hdgf, Hdgfl2, Hdhd2, Hdhd3, Hdhd5, Hdlbp,
Heatr1, Heatr5a, Heatr5b, Heatr6, Hectd3, Hectd4, Hells, Helz, Helz2, Hemk1, Hemk2, Hepacam2, Herc1, Herc2, Herc4, Herc6, Herpud1, Hes1, Hes6, Hexb, Hexd, Hexim1, Hexim2, Hgh1, Hgs,
Hgsnat, Hibadh, Hibch, Hic2, Hif1a, Hif1an, Higd1a, Higd2a, Hikeshi, Hilpda, Hinfp, Hint1, Hint2, Hint3, Hip1, Hipk1, Hipk3, Hira, Hist1h2ap, Hivep2, Hivep3, Hjurp, Hk2, Hltf, Hlx,
Hmbox1, Hmg20b, Hmga1, Hmga2, Hmgb1, Hmgb2, Hmgb3, Hmgcl, Hmgcr, Hmgcs1, Hmgn1, Hmgn2, Hmgn3, Hmgn5, Hmgxb3, Hmgxb4, Hmmr, Hmox1, Hmox2, Hnf1b, Hnrnpa0, Hnrnpa1, Hnrnpa2b1, Hnrnpa3, Hnrnpab,
Hnrnpc, Hnrnpd, Hnrnpdl, Hnrnpf, Hnrnph1, Hnrnpk, Hnrnpl, Hnrnpll, Hnrnpm, Hnrnpr, Hnrnpu, Hnrnpul1, Hnrnpul2, Homer1, Homer3, Homez, Hook2, Hook3, Hoxa1, Hoxa2, Hoxa4, Hoxb6, Hp1bp3, Hpf1, Hprt1,
Hras, Hrob, Hs1bp3, Hs2st1, Hs3st1, Hs6st1, Hsbp1, Hscb, Hsd17b10, Hsd17b12, Hsd17b4, Hsd17b7, Hsd3b7, Hsdl2, Hsf1, Hsf2, Hsf4, Hsp90aa1, Hsp90ab1, Hsp90b1, Hspa14, Hspa1b, Hspa5, Hspa8, Hspa9,
Hspb2, Hspb6, Hspbap1, Hspd1, Hspe1, Hspg2, Hsph1, Htatsf1, Htr1b, Htra2, Hus1, Huwe1, Hyal1, Hyal3, Hycc1, Hycc2, Hyi, Hykk, Hyls1, Hyou1, Hypk, Iah1, Iars1, Iars2, Iba57,
Ibtk, Ice1, Ice2, Icmt, Id1, Id2, Id3, Id4, Ide, Idh2, Idh3a, Idh3b, Idh3g, Idi1, Idnk, Ids, Idua, Ier2, Ier3, Ier3ip1, Ier5, Ier5l, Iffo1, Iffo2, Ifi204,
Ifi211, Ifi27, Ifi30, Ifi35, Ifitm3, Ifnar1, Ifnar2, Ifngr1, Ifrd1, Ifrd2, Ift140, Ift172, Ift20, Ift22, Ift25, Ift27, Ift43, Ift46, Ift52, Ift56, Ift57, Ift70b, Ift74, Ift80, Ift81,
Ift88, Iftap, Igbp1, Igf2, Igf2bp1, Igf2bp2, Igf2r, Igfbp4, Igfbp7, Ighmbp2, Ik, Ikbip, Ikbkb, Ikbke, Ikbkg, Ikzf5, Il11ra1, Il17rc, Il1rap, Il1rl1, Il1rn, Il2rb, Il3ra, Il4ra, Ilf2,
Ilf3, Ilk, Ilkap, Ilrun, Immp1l, Immt, Imp3, Imp4, Impa1, Impact, Impdh1, Impdh2, Inafm2, Inca1, Incenp, Inf2, Ing1, Ing2, Ing3, Inha, Inhba, Inhca, Inip, Ino80, Ino80b,
Ino80c, Ino80d, Inpp5b, Inpp5f, Inpp5k, Inppl1, Insig1, Insig2, Insl6, Insr, Ints1, Ints10, Ints11, Ints12, Ints13, Ints14, Ints2, Ints3, Ints4, Ints5, Ints6, Ints6l, Ints7, Ints8, Ints9,
Invs, Ip6k1, Ip6k2, Ipmk, Ipo13, Ipo4, Ipo7, Ipo8, Ipo9, Ippk, Iqcb1, Iqcc, Iqcg, Iqch, Iqck, Iqgap1, Iqgap3, Iqsec1, Iqsec2, Irak1bp1, Irak2, Irak4, Ireb2, Irf1, Irf2,
Irf2bp1, Irf2bp2, Irf2bpl, Irf9, Irgq, Irs2, Irx1, Irx2, Irx3, Irx5, Isca1, Isca2, Iscu, Isg20, Isg20l2, Ism1, Ist1, Isy1, Itch, Itfg1, Itga1, Itga2b, Itgav, Itgb1, Itgb3bp,
Itgb5, Itgb6, Itgb8, Itih2, Itm2a, Itm2b, Itpa, Itpka, Itpkc, Itpr1, Itpr3, Itprid2, Itpripl1, Itsn1, Itsn2, Ivd, Ivns1abp, Izumo4, Jade1, Jade3, Jag1, Jagn1, Jak1, Jak2, Jak3,
Jam3, Jarid2, Jcad, Jmjd1c, Jmjd4, Jmjd6, Jmjd7, Jmjd8, Jmy, Josd1, Josd2, Jpt1, Jpt2, Jtb, Jun, Junb, Jup, Kank2, Kansl1, Kansl1l, Kansl2, Kansl3, Kantr, Kars1, Kat14,
Kat2a, Kat2b, Kat5, Kat6a, Kat7, Kat8, Katna1, Katnal1, Katnal2, Katnb1, Katnbl1, Katnip, Kazald1, Kbtbd2, Kbtbd3, Kbtbd6, Kbtbd8, Kcnab2, Kcnab3, Kcnj2, Kcnk2, Kcnk5, Kcnn3, Kcnt2, Kctd1,
Kctd10, Kctd13, Kctd17, Kctd18, Kctd2, Kctd20, Kctd3, Kctd5, Kctd9, Kdelr1, Kdelr2, Kdelr3, Kdg4, Kdm1a, Kdm1b, Kdm2b, Kdm3a, Kdm4a, Kdm4c, Kdm4d, Kdm5a, Kdm5b, Kdm5c, Kdm6a, Kdm8,
Keap1, Khdc4, Khdrbs1, Khsrp, Kiaa0100, Kiaa0895, Kidins220, Kif11, Kif13a, Kif14, Kif15, Kif18a, Kif18b, Kif1b, Kif1c, Kif20a, Kif22, Kif23, Kif24, Kif2a, Kif2c, Kif3b, Kif5b, Kif6, Kif7,
Kif9, Kifbp, Kifc1, Kifc5b, Kin, Kirrel1, Kiss1r, Kitl, Kiz, Klc1, Klc3, Klf10, Klf13, Klf2, Klf3, Klf4, Klf7, Klf9, Klhdc10, Klhdc2, Klhdc3, Klhdc4, Klhdc8b, Klhl10, Klhl11,
Klhl12, Klhl13, Klhl18, Klhl2, Klhl20, Klhl22, Klhl24, Klhl25, Klhl26, Klhl28, Klhl7, Klra2, Kmt2a, Kmt2b, Kmt2e, Kmt5a, Kmt5b, Kmt5c, Knop1, Kntc1, Kpna1, Kpna2, Kpna4, Kpna6, Kpnb1,
Kptn, Krcc1, Kri1, Krr1, Krt80, Krtap4-25, Krtcap2, Kti12, Kxd1, Kyat1, Kyat3, L2hgdh, L3hypdh, Lactb2, Lamb1, Lamb2, Lamp1, Lamp2, Lamtor1, Lamtor3, Lamtor4, Lamtor5, Lancl1, Lancl2, Lap3,
Laptm4a, Laptm4b, Large1, Large2, Larp1, Larp4, Larp4b, Larp7, Lars1, Lars2, Las1l, Lasp1, Lat2, Lats1, Lats2, Layn, Lbh, Lbhd1, Lbr, Lca5l, Lck, Lclat1, Lcmt2, Lcor, Lcorl,
Ldah, Ldb1, Ldha, Ldlr, Ldlrap1, Lemd2, Lemd3, Leng1, Leng8, Leo1, Leprot, Letm1, Letm2, Letmd1, Lfng, Lgals1, Lgals3, Lgals3bp, Lgals8, Lgals9, Lgr4, Lhfpl2, Lhfpl6, Lhx9, Lias,
Lifr, Lig1, Lig3, Lig4, Lima1, Limd2, Limk2, Lims1, Lin37, Lin52, Lin7c, Lin9, Lingo1, Lins1, Lipg, Lipt1, Litaf, Lix1l, Llgl1, Llgl2, Llph, Lman1, Lman2l, Lmbr1, Lmbr1l,
Lmbrd1, Lmbrd2, Lmcd1, Lmf1, Lmf2, Lmln, Lmna, Lmnb1, Lmnb2, Lmo4, Lmo7, Lmtk2, Lnpep, Lnpk, Lonp2, Lonrf1, Lox, Loxl1, Loxl3, Lpar2, Lpcat1, Lpcat3, Lrch3, Lrch4, Lrguk,
Lrif1, Lrig1, Lrmda, Lrp1, Lrp11, Lrp12, Lrp6, Lrpap1, Lrpprc, Lrr1, Lrrc1, Lrrc10b, Lrrc14, Lrrc17, Lrrc20, Lrrc24, Lrrc27, Lrrc28, Lrrc41, Lrrc42, Lrrc45, Lrrc46, Lrrc47, Lrrc51, Lrrc56,
Lrrc57, Lrrc59, Lrrc61, Lrrc75a, Lrrc8b, Lrrc8c, Lrrcc1, Lrrfip2, Lrriq3, Lrrk1, Lrrk2, Lrrn4cl, Lrsam1, Lrtm1, Lrwd1, Lsg1, Lsm1, Lsm12, Lsm14a, Lsm14b, Lsm2, Lsm3, Lsm4, Lsm5, Lsm6,
Lsm7, Lsm8, Lss, Lta4h, Ltbp1, Ltbr, Ltn1, LTO1, Ltv1, Luc7l, Luc7l2, Luc7l3, Luzp1, Lxn, Ly6e, Ly75, Lyar, Lypla2, Lyplal1, Lyrm1, Lyrm2, Lyrm4, Lyrm7, Lyset, Lysmd1,
Lysmd3, Lysmd4, Lyst, Lyzl6, Lzic, Lztfl1, Lztr1, Lzts3, M1ap, M6pr, Macroh2a1, Mad1l1, Mad2l1, Mad2l1bp, Maea, Maf, Mafb, Mafg, Mafk, Maged1, Maged2, Magee1, Mageh1, Magi1, Magi3,
Magoh, Maip1, Mak16, Malsu1, Malt1, Mamdc4, Maml1, Mamstr, Man1a, Man1a2, Man1b1, Man2a1, Man2b1, Man2b2, Man2c1, Manbal, Manf, Maoa, Map1a, Map1b, Map1lc3a, Map1lc3b, Map2k1, Map2k2, Map2k3,
Map2k4, Map2k5, Map2k7, Map3k10, Map3k12, Map3k14, Map3k2, Map3k3, Map3k7, Map3k7cl, Map3k8, Map3k9, Map4k1, Map4k4, Map7d1, Map9, Mapda, Mapk1, Mapk14, Mapk1ip1, Mapk1ip1l, Mapk3, Mapk6, Mapk8, Mapk8ip3,
Mapkap1, Mapkapk2, Mapkapk3, Mapkapk5, Mapkbp1, Mapre1, Marchf3, Marchf5, Marchf7, Marchf8, Marcks, Marcksl1, Marf1, Mark2, Mark3, Mark4, Mars1, Mars2, Marveld1, Maskbp3, Mast3, Mast4, Mastl, Mat2a, Mat2b,
Matn2, Matr3, Mau2, Mavs, Mbd2, Mbd3, Mbd5, Mbip, Mblac2, Mbnl2, Mboat1, Mboat7, Mbtps1, Mbtps2, Mcat, Mcc, Mccc2, Mcee, Mcf2l, Mcfd2, Mcl1, Mcm10, Mcm2, Mcm3, Mcm3ap,
Mcm4, Mcm6, Mcm7, Mcm8, Mcmbp, Mcoln1, Mcph1, Mcrip2, Mcrs1, Mcts2, Mcub, Mdfic, Mdh1b, Mdh2, Mdm2, Mdm4, Mdn1, Me2, Mea1, Meaf6, Meak7, Mecp2, Mecr, Med10, Med11,
Med13, Med14, Med15, Med16, Med17, Med18, Med20, Med21, Med22, Med24, Med25, Med26, Med27, Med28, Med29, Med30, Med31, Med4, Med6, Med7, Med8, Mef2a, Mef2d, Megf8, Megf9,
Meis1, Meis2, Meis3, Memo1, Mepce, Mertk, Mesd, Mest, Metap1, Metap1d, Metap2, Metrnl, Mettl13, Mettl14, Mettl15, Mettl16, Mettl17, Mettl18, Mettl2, Mettl21a, Mettl22, Mettl23, Mettl25, Mettl25b, Mettl26,
Mettl27, Mettl28, Mettl3, Mettl4, Mettl5, Mettl6, Mettl8, Mettl9, Mex3c, Mex3d, Mfap1a, Mfap1b, Mfap3, Mff, Mfge8, Mfhas1, Mfn2, Mfsd1, Mfsd11, Mfsd2a, Mgat1, Mgat4b, Mgat5, Mgme1, Mgmt,
Mgp, Mgst2, Mgst3, Mia3, Mib1, Micos10, Micos13, Micu1, Micu2, Mid1ip1, Midn, Mief1, Mief2, Mier3, Mif, Mif4gd, Miga1, Miga2, Miip, Mims1, Mindy1, Mindy3, Mindy4, Minpp1, Mios,
Mipep, Mipol1, Mis12, Mis18a, Mitd1, Mitf, Mki67, Mkln1, Mknk1, Mknk2, Mkrn1, Mkrn2, Mks1, Mlec, Mlf2, Mlh1, Mllt10, Mllt11, Mlst8, Mlx, Mlxip, Mlycd, Mmaa, Mmab, Mmadhc,
Mmd, Mmgt1, Mmgt2, Mmp14, Mmp19, Mmp2, Mms22l, Mmut, Mnat1, Mns1, Mnt, Moap1, Mob1a, Mob1b, Mob2, Mob3a, Mob4, Mocs1, Mocs2, Mocs3, Mogs, Mon1b, Mon2, Morc2a, Morc3,
Morf4l2, Morn1, Morn2, Morn4, Morn5, Mosmo, Mospd1, Mospd2, Mospd3, Mpc1, Mpc2, Mpdu1, Mpg, Mphosph10, Mphosph6, Mphosph8, Mphosph9, Mpi, Mplkip, Mpnd, Mpp1, Mpp2, Mprip, Mpst, Mpv17,
Mpv17l2, Mpzl1, Mr1, Mrc2, Mre11a, Mrfap1, Mrgbp, Mri1, Mrm1, Mrm2, Mrm3, Mrnip, Mroh1, Mroh8, Mrpl1, Mrpl10, Mrpl12, Mrpl13, Mrpl14, Mrpl15, Mrpl16, Mrpl17, Mrpl18, Mrpl19, Mrpl2,
Mrpl20, Mrpl21, Mrpl22, Mrpl24, Mrpl27, Mrpl28, Mrpl3, Mrpl30, Mrpl32, Mrpl33, Mrpl34, Mrpl35, Mrpl36, Mrpl37, Mrpl38, Mrpl4, Mrpl40, Mrpl41, Mrpl42, Mrpl43, Mrpl44, Mrpl45, Mrpl46, Mrpl47, Mrpl48,
Mrpl49, Mrpl50, Mrpl51, Mrpl52, Mrpl53, Mrpl54, Mrpl55, Mrpl58, Mrpl9, Mrps10, Mrps11, Mrps12, Mrps14, Mrps16, Mrps17, Mrps18a, Mrps18b, Mrps2, Mrps21, Mrps22, Mrps23, Mrps25, Mrps26, Mrps27, Mrps30,
Mrps31, Mrps33, Mrps34, Mrps35, Mrps5, Mrps6, Mrps7, Mrrf, Mrs2, Mrtfa, Mrtfb, Mrto4, Msantd2, Msh2, Msh3, Msh5, Msh6, Msl2, Msln, Msmo1, Msn, Msrb1, Msrb3, Msto1, Msx1,
Mt1, Mta2, Mtap, Mtarc2, Mtbp, Mtch1, Mtch2, Mtcl1, Mtcl2, Mtcp1, Mtdh, Mterf3, Mterf4, Mtf1, Mtf2, Mtfmt, Mtfr1, Mtfr1l, Mtg1, Mtg2, Mthfd1, Mthfr, Mthfsd, Mtif2, Mtif3,
Mtln, Mtmr1, Mtmr10, Mtmr11, Mtmr12, Mtmr14, Mtmr3, Mtmr4, Mtmr6, Mtmr9, Mtnap1, Mto1, Mtor, Mtpap, Mtpn, Mtr, Mtres1, Mtrex, Mtrr, Mttp, Mtus2, Mtx1, Mtx2, Mtx3, Muc1,
Mul1, Mus81, Mutyh, Mvb12a, Mvb12b, Mvd, Mvk, Mxd1, Mxd3, Mxd4, Mxi1, Mxra7, Mxra8, Myadm, Mybbp1a, Mybl2, Myc, Mycbp, Mycbp2, Myd88, Mydgf, Myg1, Myh10, Myh9, Myl12a,
Myl6, Mylip, Mylk, Myo10, Myo19, Myo1b, Myo1c, Myo1e, Myo1h, Myo5a, Myo6, Myo7a, Myo9a, Myo9b, Mypop, Mysm1, Mzf1, Mzt1, Mzt2, N4bp1, N4bp2l2, Naa10, Naa12, Naa15, Naa16,
Naa20, Naa25, Naa30, Naa35, Naa38, Naa50, Naa60, Naa80, Naaa, Nab2, Nabp1, Nacc1, Nacc2, Nadk2, Nadsyn1, Nae1, Naf1, Naga, Nagk, Naglu, Nagpa, Nampt, Nanp, Nans, Nap1l1,
Nap1l4, Napa, Napb, Napepld, Napg, Narf, Nars1, Nars2, Nasp, Nat2, Nat8f1, Nat9, Nav2, Naxd, Naxe, Nbas, Nbdy, Nbeal1, Nbeal2, Nbr1, Ncapd2, Ncapg, Ncapg2, Ncaph, Ncaph2,
Ncbp1, Ncbp2, Ncbp2as2, Ncbp3, Ncdn, Nceh1, Nck1, Nckap1, Nckap5, Nckap5l, Ncln, Ncoa4, Ncoa5, Ncoa6, Ncor2, Ndc80, Nde1, Ndel1, Ndfip1, Ndfip2, Ndnf, Ndor1, Ndrg1, Ndrg4, Ndufa1,
Ndufa10, Ndufa11, Ndufa12, Ndufa13, Ndufa2, Ndufa3, Ndufa5, Ndufa6, Ndufa7, Ndufa9, Ndufab1, Ndufaf1, Ndufaf2, Ndufaf3, Ndufaf4, Ndufaf5, Ndufaf6, Ndufaf7, Ndufaf8, Ndufb10, Ndufb11, Ndufb2, Ndufb4, Ndufb5, Ndufb6,
Ndufb7, Ndufb8, Ndufb9, Ndufc1, Ndufc2, Ndufs1, Ndufs2, Ndufs4, Ndufs5, Ndufs6, Ndufs7, Ndufs8, Ndufv1, Ndufv2, Ndufv3, Necap1, Necap2, Nectin1, Nectin3, Nedd1, Nedd4, Nedd8, Nedd9, Negr1, Neil1,
Neil3, Nek1, Nek11, Nek2, Nek4, Nek8, Nek9, Nelfa, Nelfb, Nelfcd, Nemf, Nemp1, Nes, Net1, Neu1, Neurl2, Neurl4, Nf1, Nf2, Nfat5, Nfatc2ip, Nfatc3, Nfatc4, Nfe2l1, Nfe2l2,
Nfib, Nfic, Nfil3, Nfix, Nfkb1, Nfkb2, Nfkbia, Nfkbib, Nfkbid, Nfkbie, Nfkbil1, Nfkbiz, Nfrkb, Nfu1, Nfx1, Nfxl1, Nfya, Nfyb, Nfyc, Ngf, Ngly1, Ngrn, Nherf1, Nhlrc3, Nhp2,
Nhsl1, Niban2, Nicol1, Nid1, Nid2, Nif3l1, Nifk, Ninj1, Ninj2, Ninl, Nip7, Nipa2, Nipsnap1, Nipsnap2, Nipsnap3b, Nisch, Nit1, Nit2, Nkap, Nkapd1, Nkapl, Nkiras1, Nkiras2, Nkrf, Nktr,
Nkx3-2, Nkx6-1, Nle1, Nlgn2, Nln, Nmbr, Nmd3, Nme1, Nme2, Nme4, Nme6, Nmnat1, Nmral1, Nmt1, Nmt2, Nnt, Noa1, Noazfp, Nob1, Noc2l, Noc3l, Noc4l, Noct, Nol10, Nol6,
Nol8, Nol9, Nom1, Nomo1, Nop10, Nop14, Nop16, Nop2, Nop53, Nop56, Nop58, Nopchap1, Nosip, Noxo1, Npat, Npc2, Npcd, Nphp1, Nphp4, Nploc4, Npm1, Npr1, Nprl2, Nprl3, Nptn,
Nptxr, Nqo1, Nqo2, Nr1d1, Nr1h2, Nr2c2ap, Nr4a1, Nradd, Nras, Nrbf2, Nrbp1, Nrdc, Nrde2, Nrf1, Nrip1, Nrm, Nrn1, Nsa2, Nsd3, Nsdhl, Nsf, Nsfl1c, Nsl1, Nsmce1, Nsmce3,
Nsmf, Nsrp1, Nsun2, Nsun3, Nsun4, Nsun5, Nsun6, Nt5c, Nt5c3b, Nt5dc1, Nt5dc3, Ntaq1, Ntmt1, Ntn3, Ntpcr, Nuak1, Nuak2, Nub1, Nubp1, Nubp2, Nubpl, Nucb1, Nucb2, Nucleolin, Nudc,
Nudcd2, Nudcd3, Nudt1, Nudt12, Nudt13, Nudt16, Nudt16l1, Nudt2, Nudt21, Nudt22, Nudt3, Nudt5, Nudt7, Nudt8, Nuf2, Nufip2, Numbl, Nup107, Nup133, Nup153, Nup155, Nup205, Nup214, Nup35, Nup37,
Nup42, Nup43, Nup50, Nup54, Nup58, Nup85, Nup88, Nup93, Nupr1, Nupr2, Nusap1, Nutf2, Nvl, Nxf1, Nxpe3, Nxt2, Oaf, Oard1, Oas1b, Oas1c, Oat, Oaz1, Oaz2, Obi1, Obsl1,
Ociad1, Ocrl, Odad3, Odad4, Odc1, Odf2, Odf2l, Odr4, Ofd1, Ogdh, Ogfod1, Ogfr, Ogg1, Ogt, Oip5, Ola1, Olfml3, Opa3, Opn1sw, Orai1, Orai3, Orc1, Orc2, Orc3, Orc4,
Orc5, Orc6, Ormdl1, Ormdl2, Os9, Osbp, Osbpl11, Osbpl1a, Osbpl2, Osbpl3, Osbpl5, Osbpl7, Osbpl8, Osbpl9, Osgep, Osgepl1, Osgin1, Osgin2, Osmr, Osr1, Ost4, Ostc, Ostm1, Otub1, Otub2,
Otud1, Otud3, Otud4, Otud5, Otud6b, Otud7b, Otulin, Otx1, Ovca2, Oxld1, Oxnad1, Oxr1, Oxsm, Oxsr1, P2rx3, P2rx4, P3h1, P3h3, P3h4, P4ha1, P4ha2, P4hb, P4htm, Pa2g4, Pabir1,
Pabir2, Pabpc1, Pabpc4, Pabpn1, Pacc1, Pacrgl, Pacs2, Pacsin2, Paf1, Pafah1b1, Pafah1b2, Pafah1b3, Pafah2, Pag1, Pagr1a, Pagr1b, Paics, Paip2, Paip2b, Pak1, Pak1ip1, Pak2, Pak3, Pak4, Pakap,
Palb2, Palld, Pals1, Pam16, Pan2, Pan3, Pank1, Pank2, Pank3, Pank4, Paox, Papola, Papolg, Papss1, Paqr4, Paqr8, Pard3, Pard6b, Parg, Park7, Parn, Parp10, Parp11, Parp2, Parp3,
Parp4, Parp6, Parp8, Parpbp, Pars2, Pask, Pate2, Patl1, Patz1, Pawr, Pax9, Paxbp1, Paxip1, Paxx, Pbdc1, Pbrm1, Pbx1, Pbx2, Pbx3, Pbxip1, Pcbd1, Pcbp1, Pcbp2, Pcbp3, Pcbp4,
Pcca, Pccb, Pcdh1, Pcdh18, Pcdh19, Pcdh7, Pcdh9, Pcdhgc3, Pced1a, Pcf11, Pcgf1, Pcgf2, Pcgf3, Pcgf6, Pcid2, Pcif1, Pcm1, Pcmt1, Pcmtd1, Pcmtd2, Pcna, Pcnp, Pcnt, Pcnx2, Pcnx3,
Pcnx4, Pcolce, Pcp4l1, Pcsk4, Pcx, Pcyox1, Pcyt1a, Pcyt2, Pdap1, Pdcd10, Pdcd11, Pdcd2, Pdcd5, Pdcd6, Pdcd7, Pdcl, Pdcl3, Pde12, Pde4d, Pde4dip, Pde6d, Pdgfra, Pdgfrb, Pdhb, Pdhx,
Pdia3, Pdia4, Pdia5, Pdia6, Pdik1l, Pdk2, Pdk3, Pdk4, Pdlim5, Pdlim7, Pdp1, Pdp2, Pdpk1, Pdrg1, Pds5a, Pdss2, Pdxk, Pdxp, Pdzd11, Pdzrn3, Pea15a, Peak1, Pebp1, Peds1, Pef1,
Peg10, Peg3, Peli1, Pelo, Pelp1, Pemt, Pepd, Pepf, Per1, Pes1, Pet100, Pet117, Pex10, Pex11b, Pex12, Pex13, Pex14, Pex16, Pex19, Pex26, Pex3, Pex5, Pex6, Pex7, Pfas,
Pfdn1, Pfdn2, Pfdn5, Pfdn6, Pfkfb2, Pfkfb3, Pfkfb4, Pfkm, Pfkp, Pfn1, Pgam1, Pgam5, Pgap1, Pgap2, Pgap3, Pgbd1, Pgd, Pgf, Pgghg, Pggt1b, Pgm2, Pgm3, Pgp, Pgpep1, Pgrmc1,
Pgrmc2, Phactr4, Phax, Phb1, Phb2, Phc2, Phc3, Pheta1, Pheta2, Phf11, Phf12, Phf13, Phf14, Phf20l1, Phf21a, Phf21b, Phf23, Phf3, Phf7, Phf8, Phgdh, Phip, Phkb, Phkg2, Phlda1,
Phlda3, Phldb2, Phldb3, Phlpp1, Phlpp2, Phospho1, Phospho2, Phpt1, Phrf1, Phtf1, Phtf2, Phyh, Pi4k2b, Pi4ka, Pi4kb, Pias1, Pias2, Pias4, Picalm, Pick1, Pidd1, Pierce2, Piezo1, Pif1, Piga,
Pigb, Pigf, Pigg, Pigh, Pigk, Pigl, Pigm, Pign, Pigo, Pigq, Pigt, Pigu, Pigw, Pigx, Pigyl, Pih1d1, Pih1d2, Pik3c2a, Pik3ca, Pik3ip1, Pik3r1, Pik3r2, Pik3r3, Pik3r4, Pim3,
Pin1, Pin4, Pinx1, Pip4k2a, Pip4k2b, Pip4k2c, Pip4p1, Pip4p2, Pip5k1a, Pip5k1c, Pisd, Pithd1, Pitpna, Pitpnb, Pitpnc1, Pitrm1, Pitx2, Pja1, Pja2, Pjvk, Pkd1, Pkd2l2, Pkia, Pkm, Pkmyt1,
Pkn1, Pkn2, Pkn3, Pknox1, Pla2g12a, Pla2g15, Pla2g4a, Pla2g7, Plaat3, Plac8, Plag1, Plagl1, Plat, Plau, Plaur, Plbd2, Plcb4, Plcd1, Plcd3, Plcg1, Plcxd2, Pld1, Pld3, Plec, Plekha1,
Plekha2, Plekha3, Plekha4, Plekhb2, Plekhf1, Plekhf2, Plekhg2, Plekhg3, Plekhh1, Plekhh2, Plekhh3, Plekhj1, Plekhm1, Plekhm2, Plekhm3, Plekho2, Plgrkt, Plin4, Plk2, Plk3, Plk4, Plod1, Plod2, Plod3, Plpbp,
Plpp1, Plpp2, Plpp3, Plpp5, Plrg1, Pls3, Plscr1, Plscr2, Plscr3, Plxna3, Plxnb1, Plxnd1, Pmel, Pmm2, Pmp22, Pmpca, Pmpcb, Pms1, Pms2, Pmvk, Pnisr, Pnkd, Pnkp, Pnn, Pno1,
Pnp, Pnpla2, Pnpla3, Pnpla6, Pnpla7, Pnpla8, Pnpt1, Pnrc1, Pnrc2, Poc1a, Poc5, Podnl1, Pofut1, Pofut2, Pogk, Poglut1, Poglut2, Poglut3, Pogz, Pola1, Pola2, Polb, Pold1, Pold2, Pold3,
Poldip2, Poldip3, Pole, Pole2, Pole3, Pole4, Poli, Polk, Poll, Polm, Poln, Polq, Polr1a, Polr1b, Polr1c, Polr1e, Polr1f, Polr1h, Polr1has, Polr2a, Polr2b, Polr2c, Polr2d, Polr2e, Polr2f,
Polr2g, Polr2i, Polr2j, Polr2k, Polr2l, Polr2m, Polr3a, Polr3b, Polr3c, Polr3d, Polr3e, Polr3f, Polr3g, Polr3gl, Polr3h, Polr3k, Polrmt, Pom121, Pomgnt1, Pomk, Pomp, Pomt1, Pomt2, Pon2, Pop1,
Pop4, Por, Pot1a, Pot1b, Pou2af3, Pou2f1, Ppa1, Ppan, Ppard, Ppargc1a, Ppat, Ppcdc, Ppcs, Ppdpf, Ppfia1, Ppfia3, Ppfibp1, Pphln1, Ppia, Ppib, Ppic, Ppid, Ppie, Ppif, Ppig,
Ppih, Ppil1, Ppil2, Ppil3, Ppil4, Ppil6, Ppm1a, Ppm1b, Ppm1d, Ppm1f, Ppm1g, Ppm1h, Ppm1l, Ppp1ca, Ppp1cb, Ppp1cc, Ppp1r10, Ppp1r11, Ppp1r12b, Ppp1r14b, Ppp1r15a, Ppp1r15b, Ppp1r16a, Ppp1r18, Ppp1r2,
Ppp1r21, Ppp1r35, Ppp1r37, Ppp1r3c, Ppp1r3e, Ppp1r7, Ppp1r8, Ppp1r9b, Ppp2ca, Ppp2cb, Ppp2r1b, Ppp2r2d, Ppp2r3c, Ppp2r5a, Ppp2r5c, Ppp2r5d, Ppp2r5e, Ppp3cb, Ppp3cc, Ppp3r1, Ppp4c, Ppp4r1, Ppp4r2, Ppp4r3a, Ppp4r3b,
Ppp5c, Ppp6c, Ppp6r1, Ppp6r3, Pprc1, Ppt1, Ppt2, Ppwd1, Pradc1, Praf2, Prc1, Prcc, Prdm10, Prdm11, Prdm15, Prdm5, Prdx1, Prdx2, Prdx3, Prdx4, Prdx5, Prdx6, Preb, Prelid1, Prelid3b,
Prepl, Prickle2, Prim1, Prim2, Primpol, Prkaa1, Prkaa2, Prkab1, Prkab2, Prkacb, Prkag1, Prkar1a, Prkar2a, Prkar2b, Prkca, Prkcd, Prkci, Prkcsh, Prkd3, Prkdc, Prkra, Prkrip1, Prkx, Prmt2, Prmt5,
Prmt7, Prmt9, Prn, Prnp, Procr, Prodh, Prorp, Prorsd1, Proser1, Proser3, Prpf18, Prpf3, Prpf31, Prpf38a, Prpf38b, Prpf39, Prpf4, Prpf40a, Prpf40b, Prpf4b, Prpf6, Prpf8, Prps1, Prps1l3, Prpsap1,
Prpsap2, Prr11, Prr13, Prr14, Prr14l, Prrc2a, Prrc2b, Prrc2c, Prrg2, Prss16, Prss36, Prss46, Prune1, Psap, Psat1, Psen1, Psen2, Psenen, Psip1, Pskh1, Psma2, Psma3, Psma4, Psma5, Psma6,
Psma7, Psmb1, Psmb2, Psmb3, Psmb4, Psmb5, Psmb6, Psmb7, Psmc1, Psmc2, Psmc3ip, Psmc4, Psmc5, Psmd1, Psmd10, Psmd11, Psmd12, Psmd13, Psmd14, Psmd2, Psmd3, Psmd4, Psmd5, Psmd6, Psmd7,
Psmd8, Psmd9, Psme1, Psme2, Psme3, Psme3ip1, Psme4, Psmf1, Psmg1, Psmg2, Psmg3, Psmg4, Pspc1, Psph, Psrc1, Pstk, Ptbp1, Ptbp2, Ptbp3, Ptcd1, Ptcd2, Ptcd3, Ptch1, Ptchd4, Ptdss2,
Pten, Pter, Ptger4, Ptges, Ptges3, Ptgr1, Ptgr3, Ptgs1, Ptgs2, Ptk2, Ptma, Ptms, Ptov1, Ptp4a2, Ptpa, Ptpdc1, Ptpn1, Ptpn11, Ptpn12, Ptpn13, Ptpn14, Ptpn2, Ptpn21, Ptpn23, Ptpn3,
Ptpn4, Ptpn9, Ptpra, Ptprg, Ptprk, Ptprm, Ptprs, Ptrh1, Ptrh2, Pts, Pttg1, Pttg1ip, Ptx3, Pum1, Pum2, Pum3, Purb, Purg, Pus1, Pus10, Pus3, Pus7, Pus7l, Pusl1, Pvr,
Pwp1, Pwp2, Pwwp3a, Pwwp3b, Pxmp2, Pxmp4, Pxn, Pxylp1, Pycr1, Pycr2, Pycr3, Pygb, Pym1, Pyroxd1, Pyroxd2, Pyurf, Qars1, Qdpr, Qki, Qpctl, Qser1, Qsox1, Qtgal, Qtrt1, R3hcc1,
R3hcc1l, R3hdm2, R3hdm4, Rab11a, Rab11fip3, Rab11fip5, Rab12, Rab13, Rab14, Rab18, Rab1a, Rab1b, Rab21, Rab22a, Rab23, Rab24, Rab29, Rab2b, Rab30, Rab33b, Rab35, Rab3d, Rab3gap1, Rab3gap2, Rab3il1,
Rab40c, Rab43, Rab4a, Rab4b, Rab5a, Rab5b, Rab5c, Rab5if, Rab6a, Rab7, Rab8a, Rab8b, Rabac1, Rabep2, Rabepk, Rabgap1, Rabgef1, Rabggtb, Rabif, Rabl2, Rabl3, Rabl6, Rac1, Racgap1, Rack1,
Rad1, Rad17, Rad21, Rad23b, Rad50, Rad51, Rad51ap1, Rad51b, Rad51c, Rad51d, Rad52, Rad54b, Rad54l, Rad54l2, Rad9a, Rad9b, Rae1, Raf1, Rala, Ralb, Ralbp1, Ralgapa1, Ralgapa2, Ralgapb, Ralgds,
Raly, Ramac, Ramacl, Ramp3, Ran, Ranbp1, Ranbp10, Ranbp17, Ranbp2, Ranbp3, Ranbp6, Ranbp9, Rangap1, Rap1a, Rap1b, Rap1gds1, Rap2a, Rap2c, Rapgef1, Rapgef6, Raph1, Rapsn, Rara, Rarb, Rars1
